cell cycle delayed
Caenorhabditis elegans, WormBase phenotype annotations

Cells of the animals proceed through their replicative phase at a pace slower than observed for control cells.

Identifier: WBPhenotype:0000318
Parent terms: is a retarded heterochronic variations; is a cell cycle progression variant

Genes whose perturbation gives this phenotype (18):
- apn-1 (Apurinic-apyrimidinic endonuclease): (RNAi) WBPaper00035564
- atl-1 (Serine/threonine-protein kinase ATR;non-specific serine/threonine protein kinase): (RNAi) WBPaper00033066
- C37A2.t1 (tRNA-Cys): (allele) WBPaper00035599
- chk-1 (Serine/threonine-protein kinase chk-1): (RNAi) WBPaper00033066
- cyd-1 (G1/S-specific cyclin-D): (allele) WBPaper00026839
- cye-1 (G1/S-specific cyclin-E): (allele) WBPaper00004382; (allele) WBPaper00035599
- div-1 (DNA polymerase alpha subunit B): (RNAi) WBPaper00033066
- fzy-1 (WD repeat-containing protein fzy-1): (allele) WBPaper00029006
- let-92 (Serine/threonine-protein phosphatase 2A catalytic subunit): (RNAi) WBPaper00038325
- mel-32 (Serine hydroxymethyltransferase): (RNAi) WBPaper00055519
- npp-19 (Nucleoporin NUP35): (RNAi) WBPaper00032497
- paa-1 (putative serine/threonine-protein phosphatase PP2A regulatory subunit): (RNAi) WBPaper00038325
- par-5 (14-3-3 domain-containing protein;14-3-3-like protein 1): (RNAi) WBPaper00005079
- such-1 (Suppressor of spindle checkpoint defect 1): (allele) WBPaper00029006
- such-2: (allele) WBPaper00029006
- sys-1 (Beta-catenin homolog sys-1): (allele) WBPaper00036019
- Y66D12A.16 (DUF1604 domain-containing protein;SMAP domain-containing protein;Spen family transcriptional repressor): (allele) WBPaper00029006
- ZK177.14: (allele) WBPaper00029006
